Set: A549
Species: Homo sapiens
Database: Enrichr library NCI-60 Cancer Cell Lines
Set type: genes highly expressed in a cancer cell line relative to other lines
Resource: http://biogps.org/downloads/

Genes (129):
- AADAC (arylacetamide deacetylase)
- ABCC3 (ATP binding cassette subfamily C member 3)
- ACLY (ATP citrate lyase)
- ADGRG6 (adhesion G protein-coupled receptor G6)
- AGFG1 (ArfGAP with FG repeats 1)
- AKR1B10 (aldo-keto reductase family 1 member B10)
- AKR1C1 (aldo-keto reductase family 1 member C1)
- AKR1C2 (aldo-keto reductase family 1 member C2)
- AKR1C3 (aldo-keto reductase family 1 member C3)
- ALDH1A1 (aldehyde dehydrogenase 1 family member A1)
- ALDH3A2 (aldehyde dehydrogenase 3 family member A2)
- ALDH3B1 (aldehyde dehydrogenase 3 family member B1)
- AMIGO2 (adhesion molecule with Ig like domain 2)
- ANGPTL4 (angiopoietin like 4)
- ANTXR1 (ANTXR cell adhesion molecule 1)
- AOPEP (aminopeptidase O (putative))
- APPL2 (adaptor protein, phosphotyrosine interacting with PH domain and leucine zipper 2)
- AQR (aquarius intron-binding spliceosomal factor)
- ARSL (arylsulfatase L)
- ATP2A2 (ATPase sarcoplasmic/endoplasmic reticulum Ca2+ transporting 2)
- B4GALT4 (beta-1,4-galactosyltransferase 4)
- BBS4 (Bardet-Biedl syndrome 4)
- BCL3 (BCL3 transcription coactivator)
- C5 (complement C5)
- CACNA1G (calcium voltage-gated channel subunit alpha1 G)
- CHD9 (chromodomain helicase DNA binding protein 9)
- CNTN1 (contactin 1)
- COL4A6 (collagen type IV alpha 6 chain)
- CSGALNACT1 (chondroitin sulfate N-acetylgalactosaminyltransferase 1)
- CTPS1 (CTP synthase 1)
- CXCL5 (C-X-C motif chemokine ligand 5)
- CYP24A1 (cytochrome P450 family 24 subfamily A member 1)
- DGKD (diacylglycerol kinase delta)
- DMAC2 (distal membrane arm assembly component 2)
- DMXL2 (Dmx like 2)
- DNM1 (dynamin 1)
- DZANK1 (double zinc ribbon and ankyrin repeat domains 1)
- EEF1AKMT3 (EEF1A lysine methyltransferase 3)
- EP400 (E1A binding protein p400)
- F2RL1 (F2R like trypsin receptor 1)
- FGD6 (FYVE, RhoGEF and PH domain containing 6)
- FLNB (filamin B)
- FOCAD (focadhesin)
- G6PD (glucose-6-phosphate dehydrogenase)
- GABRA5 (gamma-aminobutyric acid type A receptor subunit alpha5)
- GABRB3 (gamma-aminobutyric acid type A receptor subunit beta3)
- GALNT10 (polypeptide N-acetylgalactosaminyltransferase 10)
- GLI2 (GLI family zinc finger 2)
- GPRIN2 (G protein regulated inducer of neurite outgrowth 2)
- GSPT1 (G1 to S phase transition 1)
- HPGD (15-hydroxyprostaglandin dehydrogenase)
- IGFBP4 (insulin like growth factor binding protein 4)
- IL15 (interleukin 15)
- KATNBL1 (katanin regulatory subunit B1 like 1)
- KCTD9 (potassium channel tetramerization domain containing 9)
- KIF16B (kinesin family member 16B)
- KRT7 (keratin 7)
- KRT81 (keratin 81)
- KYNU (kynureninase)
- LACTB2 (lactamase beta 2)
- LBH (LBH regulator of Wnt signaling pathway)
- LINC00312 (long independently transcribed non-coding RNA 312)
- LOC100288939
- LPP (LIM domain containing preferred translocation partner in lipoma)
- MAP3K8 (mitogen-activated protein kinase kinase kinase 8)
- MOB1A (MOB kinase activator 1A)
- MORC4 (MORC family CW-type zinc finger 4)
- MTUS1 (microtubule associated scaffold protein 1)
- MYO1E (myosin IE)
- NAB1 (NGFI-A binding protein 1)
- NCOR2 (nuclear receptor corepressor 2)
- NEDD4 (NEDD4 E3 ubiquitin protein ligase)
- NEDD9 (neural precursor cell expressed, developmentally down-regulated 9)
- NF1 (neurofibromin 1)
- NINL (ninein like)
- NR5A2 (nuclear receptor subfamily 5 group A member 2)
- NRG1 (neuregulin 1)
- NTRK3 (neurotrophic receptor tyrosine kinase 3)
- PAPOLG (poly(A) polymerase gamma)
- PAPPA (pappalysin 1)
- PARD3 (par-3 family cell polarity regulator)
- PBX1 (PBX homeobox 1)
- PBXIP1 (PBX homeobox interacting protein 1)
- PCDH9 (protocadherin 9)
- PDE4D (phosphodiesterase 4D)
- PDE8A (phosphodiesterase 8A)
- PDLIM5 (PDZ and LIM domain 5)
- PFKFB3 (6-phosphofructo-2-kinase/fructose-2,6-biphosphatase 3)
- PGD (phosphogluconate dehydrogenase)
- PGRMC2 (progesterone receptor membrane component 2)
- POLD4 (DNA polymerase delta 4, accessory subunit)
- PON2 (paraoxonase 2)
- PON3 (paraoxonase 3)
- RBM3 (RNA binding motif protein 3)
- RBPMS (RNA binding protein, mRNA processing factor)
- RHOV (ras homolog family member V)
- RND1 (Rho family GTPase 1)
- RNF111 (ring finger protein 111)
- RNF121 (ring finger protein 121)
- SAP30L-AS1 (SAP30L and GALNT10 antisense RNA 1)
- SERPINB9 (serpin family B member 9)
- SIM2 (SIM bHLH transcription factor 2)
- SLC16A4 (solute carrier family 16 member 4)
- SLC22A3 (solute carrier family 22 member 3)
- SLC4A7 (solute carrier family 4 member 7)
- SMAD3 (SMAD family member 3)
- SMAD7 (SMAD family member 7)
- SMC6 (structural maintenance of chromosomes 6)
- SMOX (spermine oxidase)
- SOCS6 (suppressor of cytokine signaling 6)
- SRC (SRC proto-oncogene, non-receptor tyrosine kinase)
- ST3GAL5 (ST3 beta-galactoside alpha-2,3-sialyltransferase 5)
- TCIM (transcriptional and immune response regulator)
- THBD (thrombomodulin)
- THSD7A (thrombospondin type 1 domain containing 7A)
- TNFAIP2 (TNF alpha induced protein 2)
- TP53I3 (tumor protein p53 inducible protein 3)
- TPM1 (tropomyosin 1)
- TRAM1 (translocation associated membrane protein 1)
- TRAPPC12 (trafficking protein particle complex subunit 12)
- TRPC1 (transient receptor potential cation channel subfamily C member 1)
- TSKU (tsukushi, small leucine rich proteoglycan)
- UGDH (UDP-glucose 6-dehydrogenase)
- ULK2 (unc-51 like autophagy activating kinase 2)
- URI1 (URI1 prefoldin like chaperone)
- VPS13C (vacuolar protein sorting 13 homolog C)
- ZBED5 (zinc finger BED-type containing 5)
- ZMYND11 (zinc finger MYND-type containing 11)
- ZNF337 (zinc finger protein 337)
